# PH domain binding

Organism: Macaca mulatta
Source: Gene Ontology annotations
Aspect: molecular function
Evidence codes: IEA electronic annotation

Binding to a PH domain (pleckstrin homology) of a protein, a domain of about 100 residues that occurs in a wide range of proteins involved in intracellular signaling or as constituents of the cytoskeleton.

Genes annotated directly: enables, IEA (6):
EPB41L2, EPHA4, INPP5A, LSM4, NUCLEOLIN, SESN2

Identifier: GO:0042731
Parent terms: is a protein domain specific binding
